Disease: congenital dyserythropoietic anemia type IIIa
Species: Xenopus laevis
Database: Alliance of Genome Resources disease annotations
Description: A congenital dyserythropoietic anemia characterized by nonprogressive mild to moderate hemolytic anemia, macrocytosis in the peripheral blood, intravascular hemolysis, and giant multinucleated erythroblasts in the bone marrow and that has material basis in heterozygous mutation in the KIF23 gene on chromosome 15q23.
Identifier: DOID:0111399
Synonyms: anaemia with multinucleated erythroblasts; anemia with multinucleated erythroblasts; CDAN3A; CDA type 3A; hereditary benign erythroreticulosis
Parent terms: is a autosomal dominant disease; is a congenital dyserythropoietic anemia
Evidence codes: IEA electronic annotation

Associated genes (2):
- kif23.L (kinesin family member 23 L homeolog): implicated via orthology, IEA based on KIF23 (Hsa)
- kif23.S (kinesin family member 23 S homeolog): implicated via orthology, IEA based on KIF23 (Hsa)
